Organism: Homo sapiens
Source: ChEA3 tissue library, heart
Content: genes co-expressed with the factor in samples of this tissue

Co-expressed genes (300):
SLC37A4 DONSON BMS1 ZNF761 GPN1 OR7E12P MAL2 CHRNA5 MED6 RAB40A TRIM17 HSPA14 KCTD14 KHDRBS2 ZC3H12B HAUS5 ZDHHC4 FAM86B1 COCH PHKG2 KDM4D PDXDC1 ABCC6P1 RIPK4 WDR77
ANKRD18CP GNPNAT1 ARSL PRIM2 BPHL POLR1H ERVK3-1 EMG1 IFT70B LRRC37BP1 CLUHP3 ZC3H10 MYB WDR89 BAALC ANKEF1 RCAN3 TMEM128 NOL10 RP11-113C12.4 DCP1A FAM86EP ATP6AP1L EBPL GFOD3P
ZNF286B EEF2KMT GLUD2 DNAAF4 SYNE4 BRD3OS NBDY EXO5 ZNF816 FAM86C1P RPP38 SGO1 PARG KNOP1 SENP8 EAF1 CENPBD1P FABP7 PIGBOS1 RP11-574K11.31 ASRGL1 IQCH APOBEC3F RCL1 EIF4E2
CTD-2116N17.1 STRIP1 BRI3BP HAUS2 USP3 ZSCAN32 PCBP2 ZCCHC18 ZNF778 NFATC3 CIBAR1 KLRA1P CSNK1G1 OVOS2P TZMP1 MRPS31P5 FAM86B3P SUV39H1 PAX9 BEST4 TEN1-CDK3 SLC12A5 SORD2P Z97634.3 RPL13AP7
CASP8AP2 RP11-15H20.8 SLITRK5 PRPF18 MRPS31P4 GFER ZNF322 ZNF267 UBE2L3 LRRC74BNL UGT2B11 GRM3 NBPF3 OBI1 OIP5 ALG10 KDM8 C14orf93 ALX3 MSH5-SAPCD1 C5orf34 RP3-454G6.2 DET1 EIF4ENIF1 RP11-467J12.4
IQANK1 PGA5 CD99P1 ENPP7P1 RP11-303G3.6 ZNF718 RP11-27I1.4 FUT4 ZNF518A RNF2 POLR1E DDC ZNF550 SAXO2 MDP1 MNAT1 CENPN FAM187A KCNE5 CWC15 ATP2C2 C3orf80 OGFOD2 PSMD7 SLC50A1
HOXB7 UBXN8 GLYCTK AC007875.2 DGCR5 FAM231D EIF2B2 BCRP2 CFAP92 TCTN2 SLC30A5 KRTAP5-11 NOL12 OVOL1 PGA4 ZNRF2P2 MYCL UCHL3 RBFA RBM4B SERGEF ATP6V0D2 CSNK2A1 TRPV6 RNF32
SERHL2 RP11-434D12.1 ZNF137P RP11-1277A3.2 OR7E13P ZNF701 ODF2 METTL17 ARHGEF38 ZNF19 SCAMP1 IK RP11-515E23.1 ATP13A4 RIOX1 RHEX PGA3 TBC1D26 FLVCR2 ZKSCAN7 CFAP91 NSFL1C ERLEC1P1 RPL23AP65 STPG4
PCBP2P1 RNF2P1 RP11-453E17.3 RP11-177B4.1 AP000347.4 RP11-496H1.1 SUZ12P1 ANOS2P CCDC175 MED4 C20orf204 TIRAP GCSHP5 DNAAF19 KCNE2 NKX2-1 GPR61 BMS1P4 ALKBH6 FAM86HP AGAP4 SRP54-AS1 MRPL36 ZNF512 ELOA
PARGP1 ZNF57 ALG1L2 LRRC8B RITA1 CFAP47 SHQ1 VPS11 HSD17B6 MANEAL U47924.6 TMEM191B OR7E14P RP11-551L14.8 FAM135B NKX6-2 MTERF1 KCNE3 CYP27B1 HNRNPA1L2 ZNF883 RP11-123K3.4 PHF24 MISFA ZNF385C
YTHDF3 USP10 AC005752.10 RP11-553K23.2 RP11-834C11.7 ING5 ACKR5 SYNJ2BP-COX16 CTD-2666L21.1 SMURF2P1 RP1-274L7.4 RP11-465B22.3 ACMSD RP11-353N4.5 CDK3 NARS2 RP11-108M9.5 SRARP NKAPP1 RFPL3S AC241585.1 PCED1B TEX21P ZNF876P SLC44A3-AS1
ZFAT ENO4 IFT38 NAA60 ABHD16A BAGE2 SLC25A18 ARMH1 KIZ RP1-283E3.4 RP11-795F19.5 SCGB1A1 TMED6 KIF9 TMEM191A DPYS GLUD1P2 AC243587.1 HMGN2P5 ST7 IQUB ZNF337 LRRC37A11P RP5-1099D15.1 HNRNPCP2

Transcription factor: ZNF232 (zinc finger protein 232)
